# regulation of golgi to plasma membrane protein transport

Organism: Homo sapiens
Source: Harmonizome dataset GO Biological Process Annotations
Set type: biological process
Association: gene-biological process associations from curated gene annotations
Measurement: association by literature curation

Any process that modulates the frequency, rate or extent of the transport of proteins from the Golgi to the plasma membrane. (Gene Ontology, GO_0042996)

Genes (8):
ACSL3, CNST, CSK, GOPC, LYPLA1, LYPLAL1, PKDCC, VAMP4

Link: http://amigo.geneontology.org/amigo/term/GO:0042996
